Organism: Gallus gallus
Source: Gene Ontology annotations
Aspect: biological process
Evidence codes: IEA electronic annotation

Genes annotated directly (2):
- MESDC2 (mesoderm development candidate 2): involved in, IEA
- ACOT8 (acyl-CoA thioesterase 8): involved in, IEA

Further genes annotated to more specific terms (6):
GDPD5, ITM2B, ITM2C, ADAM10, BACE2, ITM2A

GO term: negative regulation of glycoprotein biosynthetic process
Any process that decreases the rate, frequency, or extent of the chemical reactions and pathways resulting in the formation of a glycoprotein, a protein that contains covalently bound glycose (i.e. monosaccharide) residues; the glycose occurs most commonly as oligosaccharide or fairly small polysaccharide but occasionally as monosaccharide.
Identifier: GO:0010561
Parent terms: is a negative regulation of macromolecule biosynthetic process; is a regulation of glycoprotein biosynthetic process; is a negative regulation of glycoprotein metabolic process
Regulates: negatively regulates glycoprotein biosynthetic process
Child terms with annotated genes: negative regulation of amyloid precursor protein biosynthetic process (6)
